# protein binding involved in heterotypic cell-cell adhesion

Organism: Danio rerio
Source: Gene Ontology annotations
Aspect: molecular function
Evidence codes: IBA biological aspect of ancestor

Binding to a protein or protein complex contributing to the adhesion of two different types of cells.

Genes annotated directly (1):
- izumo1 (izumo sperm-egg fusion 1): enables, IBA

Identifier: GO:0086080
Parent terms: is a cell-cell adhesion mediator activity
